Organism: Homo sapiens
Source: Enrichr library Rare Diseases GeneRIF Gene Lists
Set type: genes associated with a disease
Resource: https://www.ncbi.nlm.nih.gov/gene/about-generif

Genes (97):
LGALS3, IDO1, IL15, TLR9, DSG1, IL17A, MIF, MMP1, DPP4, TLR4, ADA, CD247, IL4, IL32, FOXP3, IL6, PRF1, CD28, UCN2, GNLY, IL2, COL1A1, IFNG, HLA-DQB1, CCR2,
IL33, NOD2, IL2RA, MAPK8, RPIA, GSK3B, TLR2, HMOX1, HLA-DRB1, SPTA1, HLA-B, CXCR2, SLC11A1, TNFAIP3, CCR5, PTEN, SLC6A4, LTA, IFNGR1, FCGR2A, MMP9, KAT5, IL33R, FCN2, CXCL8,
HLA-A, HLA-DQA1, CXCR1, MTOR, TNF, ADORA2B, ARG1, IL12RB1, IL22, CR1, DLL1, FLI1, RIPK2, IL12B, IL21, SNX9, MAPK14, TOLLIP, SPTB, HLA-G, TGFB1, ITGAL, MBL2, EIF2AK2, IGF1,
HIF1A, ANXA1, TNFRSF1A, AIM2, HLA-C, IL1B, CCL2, IL27, CCR7, SELL, FCER2, LRP1, MIR30A, HSPA4, GZMA, PPARG, GZMB, AGMO, IL18, IL10, NLRP3, ABCA3

Gene list: Leishmaniasis
